Gene set: Retinopathy Of Prematurity
Species: Homo sapiens
Database: Harmonizome dataset DisGeNET Gene-Disease Associations
Link: https://www.disgenet.org/browser/0/1/0/C1443381
Set type: disease
Association: gene-disease associations curated from genetic association studies
Measurement: genetic association by data aggregation from genome-wide association and other genetic association studies

Genes (190):
ACE, ACTB, ADRB3, AGT, AGTR1, ANG, ANGPT1, ANGPT2, ANKHD1, ANKHD1-EIF4EBP3, ANPEP, ANXA1, APLN, AQP1, ATF4, ATG5, ATRAID, BCAP31, BDNF, C3, CASP8, CAT, CCL4, CCL4L1, CCL4L2,
CCL5, CCN1, CCR7, CDCA5, CDK2AP2, CDK5R1, CDKN2A, CDKN2C, CETP, CFL1, CHRNA4, CNTF, COL18A1, CRP, CXCL8, DLL4, DNALI1, EDIL3, EDN1, EEF1E1, EPAS1, EPHB2, EPHX2, EPO, EPOR,
ESR1, ETS1, F2, F5, FCGR1A, FCN2, FGF2, FGF21, FLT1, FZD1, FZD4, FZD5, GAP43, GCA, GCHFR, GCLC, GFAP, GMCL1, GMCL2, GOSR1, GP1BA, GSTM1, GSTO1, GSTT1, HGF,
HIF1A, HLF, HMOX1, HPSE, ICAM1, IFNG, IGF1, IGF1R, IGFBP3, IHH, IL12A, IL17A, IL1A, IL1B, IL1RN, IL27, IL33, IL5, IL6, JAM3, KDR, LAMTOR1, LAMTOR2, LEF1, LGALS1,
LOC105375355, LPA, LPAR1, LRP5, MAFK, MAPK1, MARCHF1, MCAT, MCPH1, MET, MGA, MINDY4, MMP2, MMP9, MNAT1, MPO, MTHFR, NAA15, NDP, NGF, NOS1, NOS2, NOS3, NOTCH1, NOX1,
NRP1, NRP2, NTF3, OPN1LW, PAX2, PF4, PGF, PIK3CA, PIK3CB, PIK3CD, PIK3CG, PLXNA2, PNPLA2, PPARGC1A, PRL, PROS1, PRSS23, PSMD10, PTN, QKI, REN, ROBO1, RPL41, RPP14, S100A9,
SAA1, SAA2, SCG3, SERPINF1, SESN2, SETD2, SF3B6, SIAE, SLC16A1, SLC2A1, SOD1, SOD2, SOD3, SPOCK2, STC1, STK26, SUB1, SUCNR1, TBX5, TEAD4, TEK, TFPI, TGFB1, TGM2, TIMP3,
TM7SF2, TMED5, TNF, TNFRSF1A, TNFRSF1B, TP53BP1, TPPP2, TREM1, TSPAN12, TUBA1A, UBE2I, UCP2, VEGFA, ZNF197, ZNF280C
